Organism: Drosophila melanogaster
Source: GTRD 18.06
Method: at least one ChIP-seq meta-cluster of the factor in the promoter, -1000 to +100 bp from the transcription start site

Bound genes (553):
CG8531, CG9815, CG14968, papi, zf30C, CG3919, CG31808, CG6565, Mppe, Trmt6, CG1888, chn, elav, mrt, lncRNA:CR44810, RanGAP, lncRNA:CR34335, gammaTub23C, CG8419, nebu, Kah, CG5758, Art3, Lmpt, asRNA:CR45908,
app, CG8079, CG18428, lncRNA:CR44905, Coq3, pod1, Hmt4-20, CG4297, CG15771, CG5611, FBgn0037010, Fsn, bbx, bowl, gro, CG10413, Tsp42El, CG17075, CR15345, rdgC, FBgn0264816, CG9743, CHMP2B, Keap1, Chro,
CG34206, rdog, CG9147, Argk1, Cyp310a1, Chchd2, APP-BP1, C1GalTA, Karl, Lpin, Stt3A, CG17896, CG4496, Mon1, Fas1, MFS18, tutl, CG32100, CG43736, pont, CG7183, Ugalt, Ptpmeg2, snoRNA:Psi28S-2626, pre-mod(mdg4)-AB,
asRNA:CR43257, Adk3, CG3857, RpS28a, moody, CG42747, CIA30, CG7737, Alh, ver, gce, RpL32, lncRNA:CR32660, CG13390, Gmd, CG9948, MYPT-75D, RluA-1, mthl1, Gbs-76A, sp3, CG32369, MED17, tyn, CG3009,
Mettl5, CG4586, CngA, Atat, TRAM, CG8036, Fur1, tty, Fkbp14, CG18622, CG1142, Atg17, fw, regucalcin, NetA, P5CDh1, CG17778, CG7849, Reck, Nubp2, MRP, lin-52, bin3, l(1)G0320, Vps33B,
lncRNA:CR31840, jar, eIF4EHP, Hs2st, Shc, lncRNA:CR45054, sotv, dlp, stwl, lncRNA:CR44339, pnut, Reg-5, pre-mod(mdg4)-AD, CG14502, Ent2, CG7601, RpS28b, CG18549, CG7943, CG5098, RpS5a, CG45064, AsnS, CG31145, Doc3,
beta-PheRS, Arl1, AnxB10, POSH, CG14434, chas, Sptz, lncRNA:CR45650, CG4743, lncRNA:CR45906, CG11309, Act5C, CG11899, dan, mlt, CG1227, nord, CG32512, rgn, Nelf-E, CG31431, FBgn0086031, mir-4957, l(2)k09848, CG31638,
CG6178, CG6511, lncRNA:CR45643, pre-mod(mdg4)-E, sm, CG7668, FBgn0028336, Dp, sgg, CG34126, Etfb, HmgZ, Kal1, Phf5a, pre-mod(mdg4)-AE, CG13921, Ns2, CG7632, CG15822, sick, tral, bbg, Ldh, Max, ph-p,
Bdp1, CG2004, Reps, CG6330, CG5757, RecQ5, cact, snoRNA:U49:66Da, CG9801, mir-9380, Gmppa, pre-mod(mdg4)-X, CG4766, Mtl, Mgat2, CG5910, mRpS23, Hsc70-5, shep, CG10747, Tina-1, Trp1, CG1792, Ten-a, lncRNA:CR44699,
CAP, amon, lncRNA:CR44867, fws, Top1, GCS2beta, Ank2, CG31174, lncRNA:CR44635, org-1, Osi24, Tcs5, lncRNA:CR44723, snoRNA:Psi28S-2562, Setd3, Xe7, CG15784, lncRNA:CR42794, AOX4, asRNA:CR44512, Gcn5, Obp99b, CG13018, prage, CG17834,
Kyat, Dic1, CG1635, sloth2, ninaG, CG9522, Pld3, Sirt6, larp, MFS10, CG9416, CG32032, spri, PIG-Q, Aptx, CG1640, Lim3, CG1208, grp, Dsp1, eIF2Bbeta, CG8420, aay, ZnT63C, CBP,
CG4408, lncRNA:CR45595, Syx4, Nup35, CG7988, CG1785, lncRNA:CR44619, Mhcl, CG13919, CG3655, tmod, pre-mod(mdg4)-U, Hers, stg, tRNA:Tyr-GTA-1-8, lncRNA:CR45234, aph-1, Mal-A5, tRNA:Gln-TTG-2-1, Sesn, Dus2, brm, Cad96Cb, CG9338, mRpS10,
snoRNA:Psi18S-1377a, alphaCOP, cu, Ada3, PIG-F, Mcad, CG32767, ASPP, Coq4, Cht11, fng, CG7789, CG32022, Fhos, Phyhd1, px, jigr1, CG14100, lncRNA:CR42657, SNF4Agamma, CG42268, SkpA, CAH3, IntS6, Ac78C,
Lon, ND-ASHI, St2, Pih1D1, Duox, capu, CG32243, Ir94h, GstE13, Hsp27, frc, Brf, CG13631, SNRPG, lncRNA:CR31044, nej, sds22, osp, caly, lncRNA:CR43963, wtrw, bves, lncRNA:CR44636, CG11357, phr6-4,
X11L, Tsp5D, Wdr37, Reph, Ino80, lncRNA:CR44498, eIF6, blot, sloth1, RapGAP1, lncRNA:CR44222, bgcn, l(2)k01209, lncRNA:CR44091, CG8892, Gprk2, p38a, snoRNA:U49:66Db, SLC5A11, CG31789, CG1607, FBgn0265191, loj, lncRNA:CR44503, Rme-8,
E23, MED15, brat, pre-mod(mdg4)-V, CG1275, Mnat9, CenG1A, Timp, CG1602, 140up, Elp5, aru, yin, Rnp4F, CG17294, Idh3g, Adck1, mRpL41, CG10555, asRNA:CR44429, CG17260, chif, lncRNA:CR45668, Elp6, Polr2B,
CG10077, lncRNA:CR43287, CG11608, E(z), CG31807, pdgy, prtp, FBgn0259700, CG1943, mgl, RpL14, mRpL23, CG3792, lncRNA:CR44281, mir-2491, Dtwd2, pigs, Pal1, Nepl20, CG9921, Fbxl4, brwl, CG9784, nw, CG32982,
lncRNA:CR45721, CG45065, CG45544, CG44838, Irbp18, pico, CG32176, CG13101, lncRNA:CR44709, CG4558, lncRNA:CR44149, l(2)k09913, Ccdc114, CG8788, twz, Msp300, chb, Dpit47, par-6, Pyroxd1, Hexo2, NK7.1, scny, Hpf1, Btk,
S6KL, C901, Rtel1, mrj, Hex-A, PNPase, CG2930, lncRNA:CR43650, pre-mod(mdg4)-Y, Fatp2, CG7330, sls, CG5254, Sptr, CG43658, tRNA:Tyr-GTA-1-7, fliI, CG12194, Gs2, Rrp1, Mad, Poxm, Coq7, CG8188, Lipt1,
CG42837, Cnep1r2, alc, CG11151, l(2)gd1, Src64B, CG3032, tou, fok, CG17271, CG5131, RpL18A, for, sti, U2af50, CG42353, RpS10b, pre-mod(mdg4)-W, pds5, snoRNA:Psi18S-1295, Alg3, eEF1gamma, SerRS, CG34038, RpS7,
Sk2, Rtnl1, CG42374, Lamtor3, scaRNA:MeU5-C46, CG4593, CG13016, ds, mamo, CG44286, lncRNA:CR44655, Nepl19, tank, CG12316, rt, asRNA:CR46044, Pdrg1, CG2608, CG10165, magu, CG12321, CG12643, Amun, CG3587, asRNA:CR45928,
Srp72, Ssl1, CG10467, CG7536, sdk, mRpS2, CG11041, Fbw5, Gapdh2, GstT4, Axn, pre-mod(mdg4)-C, CG9004, PIG-G, MESR4, CG1907, lncRNA:CR45168, RasGAP1, dnc, Snx21, Nmt, CG13501, CG42240, RpS20, Atg13,
CG32115, cm, CG34056

Factor: CG8319 (uncharacterized protein)
